response to peptide
Mus musculus, miEAA, miRPathDB GO Biological process mature

microRNAs (6):
- mmu-miR-27a-5p
- mmu-miR-463-3p
- mmu-miR-206-3p
- mmu-miR-378b
- mmu-miR-1a-3p
- mmu-miR-151-3p
